renal cell carcinoma
Homo sapiens, Harmonizome dataset KEGG Pathways

A carcinoma arising from the renal parenchyma. The incidence of renal cell carcinoma has increased by 35% from 1973 to 1991. There is a strong correlation between cigarette smoking and the development of renal cell carcinoma. The clinical presentation includes : hematuria, flank pain and a palpable lumbar mass. A high percentage of renal cell carcinomas are diagnosed when an ultrasound is performed for other purposes. Diagnostic procedures include: ultra sound, intravenous pyelography and computed tomography (CT). Radical nephrectomy is the standard intervention procedure. Renal cell carcinoma is generally considered to be resistant to radiation treatment and chemotherapy.. A heterogeneous group of sporadic or hereditary carcinoma derived from cells of the KIDNEYS. There are several subtypes including the clear cells, the papillary, the chromophobe, the collecting duct, the spindle cells (sarcomatoid), or mixed cell-type carcinoma. (Experimental Factor Ontology, EFO_0000681)

Link: http://www.genome.jp/kegg/pathway/hsa/hsa05211.html
Set type: pathway
Association: protein-pathway associations from curated pathways
Measurement: association by literature curation

Genes (69):
- AKT1 (AKT serine/threonine kinase 1)
- AKT2 (AKT serine/threonine kinase 2)
- AKT3 (AKT serine/threonine kinase 3)
- ARAF (A-Raf proto-oncogene, serine/threonine kinase)
- ARNT (aryl hydrocarbon receptor nuclear translocator)
- ARNT2 (aryl hydrocarbon receptor nuclear translocator 2)
- BRAF (B-Raf proto-oncogene, serine/threonine kinase)
- CDC42 (cell division cycle 42)
- CREBBP (CREB binding lysine acetyltransferase)
- CRK (CRK proto-oncogene, adaptor protein)
- CRKL (CRK like proto-oncogene, adaptor protein)
- CUL2 (cullin 2)
- EGLN1 (egl-9 family hypoxia inducible factor 1)
- EGLN3 (egl-9 family hypoxia inducible factor 3)
- ELOB (elongin B)
- ELOC (elongin C)
- EP300 (EP300 lysine acetyltransferase)
- EPAS1 (endothelial PAS domain protein 1)
- ETS1 (ETS proto-oncogene 1, transcription factor)
- FH (fumarate hydratase)
- FLCN (folliculin)
- GAB1 (GRB2 associated binding protein 1)
- GRB2 (growth factor receptor bound protein 2)
- HGF (hepatocyte growth factor)
- HIF1A (hypoxia inducible factor 1 subunit alpha)
- HRAS (HRas proto-oncogene, GTPase)
- JUN (Jun proto-oncogene, AP-1 transcription factor subunit)
- KRAS (KRas proto-oncogene, GTPase)
- MAP2K1 (mitogen-activated protein kinase kinase 1)
- MAP2K2 (mitogen-activated protein kinase kinase 2)
- MAPK1 (mitogen-activated protein kinase 1)
- MAPK3 (mitogen-activated protein kinase 3)
- MET (MET proto-oncogene, receptor tyrosine kinase)
- NRAS (NRAS proto-oncogene, GTPase)
- PAK1 (p21 (RAC1) activated kinase 1)
- PAK2 (p21 (RAC1) activated kinase 2)
- PAK3 (p21 (RAC1) activated kinase 3)
- PAK4 (p21 (RAC1) activated kinase 4)
- PAK5 (p21 (RAC1) activated kinase 5)
- PAK6 (p21 (RAC1) activated kinase 6)
- PDGFB (platelet derived growth factor subunit B)
- PGF (placental growth factor)
- PIK3CA (phosphatidylinositol-4,5-bisphosphate 3-kinase catalytic subunit alpha)
- PIK3CB (phosphatidylinositol-4,5-bisphosphate 3-kinase catalytic subunit beta)
- PIK3CD (phosphatidylinositol-4,5-bisphosphate 3-kinase catalytic subunit delta)
- PIK3CG (phosphatidylinositol-4,5-bisphosphate 3-kinase catalytic subunit gamma)
- PIK3R1 (phosphoinositide-3-kinase regulatory subunit 1)
- PIK3R2 (phosphoinositide-3-kinase regulatory subunit 2)
- PIK3R3 (phosphoinositide-3-kinase regulatory subunit 3)
- PIK3R5 (phosphoinositide-3-kinase regulatory subunit 5)
- PTPN11 (protein tyrosine phosphatase non-receptor type 11)
- RAC1 (Rac family small GTPase 1)
- RAF1 (Raf-1 proto-oncogene, serine/threonine kinase)
- RAP1A (RAP1A, member of RAS oncogene family)
- RAP1B (RAP1B, member of RAS oncogene family)
- RAPGEF1 (Rap guanine nucleotide exchange factor 1)
- RBX1 (ring-box 1)
- SLC2A1 (solute carrier family 2 member 1)
- SOS1 (SOS Ras/Rac guanine nucleotide exchange factor 1)
- SOS2 (SOS Ras/Rho guanine nucleotide exchange factor 2)
- TGFA (transforming growth factor alpha)
- TGFB1 (transforming growth factor beta 1)
- TGFB2 (transforming growth factor beta 2)
- TGFB3 (transforming growth factor beta 3)
- VEGFA (vascular endothelial growth factor A)
- VEGFB (vascular endothelial growth factor B)
- VEGFC (vascular endothelial growth factor C)
- VEGFD (vascular endothelial growth factor D)
- VHL (von Hippel-Lindau tumor suppressor)
